Phenotype: protein/peptide accumulation: abnormal (methyl methanesulfonate)
Species: Saccharomyces cerevisiae S288C
Database: Saccharomyces Genome Database phenotype annotations
Parent terms: is a protein/peptide accumulation: abnormal

Genes whose perturbation gives this phenotype (1):
- NAT3 (peptide alpha-N-acetyltransferase complex B subunit NAT3): null, classical genetics, null mutant is delayed in Rad52p foci formation relative to wt during recovery from MMS treatment, b PMID:37331807
